Disease: Ritual compulsion
Species: Homo sapiens
Database: DisGeNET, all sources
UMLS: C0233622
Class: Mental or Behavioral Dysfunction

Score below 0.1, mostly text-mined (8):
AVPR1A, DRD2, GH1, MAOA, TYRP1, TBPL1, WDHD1, ANKK1
